Organism: Homo sapiens
Source: miEAA, MNDR precursor

microRNAs (4):
hsa-mir-192, hsa-mir-9-1, hsa-mir-144, hsa-let-7b

microRNA set: Acute lymphoblastic leukemia
